anion binding
Xenopus tropicalis, Gene Ontology annotations

Binding to an anion, a charged atom or group of atoms with a net negative charge.

Identifier: GO:0043168
Parent terms: is a ion binding
Child terms with annotated genes: inositol hexakisphosphate binding (2); phosphatidylserine binding (20); ATP binding (1497); GTP binding (363); phosphatidylinositol-3,4,5-trisphosphate binding (10); FMN binding (12); phosphatidylinositol-5-phosphate binding (4); AMP binding (6); GDP binding (4); pyridoxal phosphate binding (43); cAMP binding (8); cGMP binding (9); thiamine pyrophosphate binding (7); phosphopantetheine binding (1); carboxylic acid binding (92); phosphatidylinositol binding (94); cyclic-di-GMP binding (1); glutathione binding (1); ADP binding (3); inositol 1,3,4,5 tetrakisphosphate binding (1); flavin adenine dinucleotide binding (87); 2',3'-cyclic GMP-AMP binding (1); fructose-6-phosphate binding (3); phosphatidylinositol-4-phosphate binding (7); phosphatidic acid binding (1); NADPH binding (2); NAD+ binding (13); NADH binding (1); inositol 1,4,5 trisphosphate binding (9); coenzyme A binding (1); acyl-CoA binding (13); phosphatidylglycerol binding (1); ceramide 1-phosphate binding (4); riboflavin binding (2); phosphatidylinositol bisphosphate binding (44)
Aspect: molecular function
Further genes annotated only to more specific terms: 2308
Evidence codes: IEA electronic annotation

Genes annotated directly (3):
- adap1l (ArfGAP with dual PH domains 1 like): enables, IEA
- adap1 (ArfGAP with dual PH domains 1): enables, IEA
- adap2 (ArfGAP with dual PH domains 2): enables, IEA
